ZNF131 (zinc finger and BTB domain containing 35)
Homo sapiens, ChEA3 tissue library, other lower GI

Content: genes co-expressed with the factor in samples of this tissue

Co-expressed genes (300):
SKINT1L, AC003989.4, ATP1B1P1, CTD-3006G17.2, MRPS31P2, EEF1GP7, RP11-56M3.1, RP11-462B18.1, PRAMENP, MAGEB17, TATDN2P1, OR4N3P, TRIM60P14, RP11-326L17.1, RP11-793I11.1, AP000619.5, ANKRD20A18P, AE000661.36, TTF2, RP11-321A17.3, CCNL2P1, OPRM1, AC003682.17, AC012066.1, RPL21P44,
HMGA1P3, OR7E28P, MTND5P26, CNTNAP3P2, RP11-179A10.2, RP11-178C3.1, OR7E37P, DLEU7, HNRNPA1L3, HMGB1P45, RP11-206P5.1, CHCHD4P4, HLA-W, EIF4HP2, RP13-228J13.8, CNOT10, RP11-645C24.4, RPL21P6, PLA2G3, RP4-725G10.4, SLC26A5, AC007318.5, AP000721.4, DEUP1, G6PC2,
RAB28P5, GRK7, GALR1, YWHAEP7, KRT8P23, RP4-570O12.2, ZNF114, ANKRD34B, P2RX2, RP4-718P11.1, CCER2, MAK, RP11-1275J23.3, CYP27B1, NPHP3-ACAD11, RPL6P30, PCDHA5, ESR2, RP11-247I13.3, CTB-70D19.1, AP000322.53, CH507-396I9.3, RP11-281O15.7, AC006116.20, RP11-340E6.1,
C12orf60, RP11-493E3.1, IGLV5-52, FXYD6-FXYD2, C17orf67, FAAHP1, ZNF566, FIRRM, ZNF615, RPL6P12, CENPL, TPTE2P2, YWHAQP5, AC008753.3, TDP1, RP11-467H10.1, FGF17, GTF2IP7, SLC22A20P, GCFC2, USP51, ZNF876P, ZNF600, CCDC171, NBPF25P,
GOLGA8S, TG, LRIG2, FPGT-TNNI3K, MRGPRX3, PGM5P4, ZNF529, CTD-2311M21.2, ANKRD20A3P, CDKL1, RP5-1099D15.1, BRCC3P1, ZC3H6, SEPTIN7P2, CRLF3, RP11-1H15.1, HAUS2, SETMAR, CSMD1, ZFP90, NSUN6, MACROD2, SENP7, RP11-486A14.1, ZNF717,
ZSCAN32, ZNF19, PPHLN1, FBXL13, VDAC1P8, LRP2BP, RP11-200A13.2, NAALADL2, LRRC58, ZNF875, PRIMPOL, SHISAL2A, DHX29, BAALC, SUZ12P1, RPS3AP6, SHQ1, SMIM8, GUSBP1, CHRFAM7A, MBL1P, LRRC49, RP1-274L7.4, RP11-333E13.4, SPDYE20P,
ZNF329, ZNF613, ZNF714, CORT, FBXO24, METTL6, STRIP2, TLK2, NOL10, ZNF649, ZNF718, GLUD1P3, ANKLE1, IGFL4, TPTEP1, RP11-175B9.2, RP11-687F6.4, FBXO25, STX17, PYY2, ANKRD42, KIAA1958, ZNF365, FOXD4, SCAND3,
C10orf143, RP1-199J3.5, FAM25BP, FBXO43, RP11-504P24.3, RP11-480I12.9, EPC1, TUBB8P7, ANKFN1, ZNF286B, SLIRP-OT1, CPEB1, ATE1OSP, METTL21EP, RP11-179H18.5, CAVIN4, RP11-213G2.3, ZNF808, CTD-2574D22.6, ASB14, GAGE1, ZNF839, TMEM191C, TPTE2P5, BCLAF3,
OR7E94P, RPL19P13, CEP57L1, FAM197Y7, DUXA, PDE6A, ALG10, PRSS33, ANKRD7, ZNF543, DBF4B, EPB41L4A, ANKRD6, ESCO1, AKR1B15, RP3-461F17.3, HNRNPA1L2, CIBAR1, PTENP1, GLB1L3, AADACL2, BEND3, TADA2A, RBMS1P1, CD96,
ZCCHC7, IZUMO1, ZSCAN5A, ZNF268, ZNF790, PRPF18, GAN, PAAF1, ARMCX4, ZNF675, TRMT44, TTC23, SUGT1, RP3-342P20.2, TEX10, LIMCH1, SERPINB10, FLT3LG, AGAP12P, KRT13, SPEF2, ZNF625, CEP41, ZNF816, RP11-1023L17.1,
L3MBTL3, LASP1NB, ICA1L, CYP4F62P, TMEM67, RP11-255H23.2, CPN2, TRIM13, KAT7, LRRC37BP1, ST8SIA1, CFAP69, SAPCD1, HLA-L, HMGN1P10, ALG1L2, BMS1P22, RAB39A, MLANA, STK3, MLIP, RP11-815J4.6, TMOD3, RP11-366M4.11, ALG11,
CACNB4, CENPQ, AC000095.12, CCNE2, RP11-551L14.4, DONSON, CD300LD, RP11-484L7.1, ZNF573, CECR7, ERMARD, RP11-342A23.1, SLF1, TERF1, AC068657.2, ZNF100, CRNKL1, RAD51B, XX-CR54.1, RPL23AP58, WRN, RP11-465B22.3, MCM9, CTD-2026D20.3, PTPN2
